# RFX5 (part 2 of 4)

Organism: Homo sapiens
Source: Harmonizome dataset ENCODE Transcription Factor Targets
Set type: transcription factor
Association: target gene-transcription factor associations by binding of transcription factor near transcription start site of gene
Measurement: transcription factor DNA-binding by ChIP-seq

regulatory factor X, 5 (influences HLA class II expression). A lack of MHC-II expression results in a severe immunodeficiency syndrome called MHC-II deficiency, or the bare lymphocyte syndrome (BLS; MIM 209920). At least 4 complementation groups have been identified in B-cell lines established from patients with BLS. The molecular defects in complementation groups B, C, and D all lead to a deficiency in RFX, a nuclear protein complex that binds to the X box of MHC-II promoters. The lack of RFX binding activity in complementation group C results from mutations in the RFX5 gene encoding the 75-kD subunit of RFX (Steimle et al., 1995). RFX5 is the fifth member of the growing family of DNA-binding proteins sharing a novel and highly characteristic DNA-binding domain called the RFX motif. Multiple alternatively spliced transcript variants have been found but the full-length natures of only two have been determined. [provided by RefSeq, Jul 2008] (NCBI Entrez Gene Database, 5993)

Genes, continued:
EFR3B PPP3CA-DT POMGNT2 CEP170B CAVIN2 NATD1 ATP5F1C MIR4279 LRRC25 NANP MEGF10 RPS7 LTBP1 POLR2J3 FAM131B LUC7L ICOS MIR567 FBXO41 CEP68 LSR HSD52 CSF2RA BPI RAB25
LIPC SH3GL2 GPR20 RBMX2 NAXE PIGY COG1 CNR1 SH3PXD2A SERTM2 CGB1 SLC15A4 AAA1 MAP2K5 DNM3 MR1 CD109 PMVK SPMIP4 PLIN3 PAK4 CSTPP1 ACP6 DHRS12 LCTL
ADAP1 LOC100505795 EPB42 RRAS RPL4 BEND6 C1GALT1C1 BCAR3 PRM3 DIP2A RRN3P3 NEK10 PPOX CRTAP ALCAM FABP5 GEMIN4 ACVR2B GNAQ RABL3 MRPS35 RMRP ANXA5 P3H1 ACADS
ISL2 HARS1 INO80B-WBP1 CD248 RPS28 METTL18 AUTS2 LOC100505658 ATF5 MAMLD1 ATP5MC1 LAD1 CYREN RSPH14 LOC100507537 CD27 CDC42BPB CFAP119 MIR718 SIAH2 KLHL9 ACSM4 GRN ADD2 PGRMC2
ODF2 CCDC39 MBL2 PRADC1 CXXC5 ISG20 FAM169A PTPN4 RPSA2 C1orf115 DHRS11 NPR3 MYO9B DHX57 PRKN ELOVL1 FAM86FP GPR183 CERCAM ABHD4 CORIN GUK1 IL17RB MIR3935 PTPN1
ACBD4 MPC2 ATRN DUSP3 PANK2 GEMIN7 FRMD5 BIRC3 GPR132 PAM DZIP1L NBR2 MIR3148 PAK1IP1 GON4L C1orf50 MC3R HMGA2 NAT10 PDE5A FA2H TASOR2 MYO1C SHKBP1 PRAF2
CFAP299 C10orf90 RAB6A DSCR8 QTMAN AP1M1 NKTR EPCAM CHPF2 EMC7 NRXN2 FLVCR1-DT CIT MIR3665 ELP2 ALDH7A1 AGO2 DTYMK CIAO1 CHST10 FLJ30679 SASH3 MIR4655 FBXL12 FBXL2
POLR2B CAMK2G PLPPR2 RGS16 HNRNPH2 RB1CC1 NSUN5 MICU3 MRRF CLCN2 BRWD3 PARK7 FTCD LOC151484 CHD6 DSTYK MIR194-1 PPP1R3D LYPD1 MYBBP1A MICOS13 NUDT4 GPI GIPC1 PRDX2
MEGF9 SHF IL3RA ASS1 RAD54B CHID1 MIR4781 MYO1H NOL4L P2RX1 CDRT4 RPS24 KCNMB1 BBS7 MYCL PCYT2 LAMC3 P2RX6 NTRK1 BAZ2B PTTG1IP MICALL2 MYSM1 ADCY4 GID8
SLBP EPHA2 MRGPRX4 DCLRE1C MIR210 SF3B2 PIK3R4 ANKRD39 SLC16A10 RETREG2 INSIG1 ODF2L OSBPL6 ANKRD29 MIR549A EXOC8 NFIA GLUD1 ESPN FBXL17 COQ4 CNP C19orf25 LYSMD3 R3HDML
GPRC6A DNAJC22 RBM39 DLGAP1 CD151 LINC00466 NME9 PRDM4 PPCDC ANTKMT RBM7 IPO9 LOC100506083 ARMC2 CCDC63 GTF3C6 FJX1 PRMT6 PHOSPHO2-KLHL23 RARS1 OSTC ALG14 MBD3 SENP7 GABRR3
BCL9 IGFN1 DCAF4 MCIDAS DAP DCLRE1B PTRH2 GALNT11 ARHGAP4 FOXK1 SH2D5 MEN1 FLJ42351 HASPIN C19orf44 SELENOT MIR4256 DNAJA4 FFAR1 CD46 MPZL3 APEX1 ENO3 C2CD5 RAB29
FKBP4 CACNA1G ASB15 ANO8 DORIP1 CRELD1 KANK2 RNF216 HAUS8 ANKRD50 DEPDC1 MIR3622B KCTD5 MIR4715 ITLN2 PDE6D MROH8 AMIGO3 KAAG1 DRD3 OSGIN1 CYBA PCLO NAA30 SERPINA6
PRORSD1P INO80B GOLT1B LEAP2 PYCR1 RPL37 RSRP1 EPN2 MRPL50 RAD51L3-RFFL FAM151B EEF1A1 EGR2 EIF4E3 GRM8 IL1A CCDC121 PA2G4 CTDSPL2 DNAJC16 AIMP2 F5 DYNLRB2 NHSL3 CD1E
LSM1 ABCF3 MYO19 EDEM2 MIR4530 RBM14 ALG5 CALCRL ACOX1 CASP4 MRPL48 GSTK1 MIR3158-2 GNPDA2 BICDL1 HGFAC LAMTOR3 EML1 FGF12 PDSS1 DDI2 C1QL4 KRT34 PKN3 ARHGDIB
ARL2 DDHD2 RHOB IL40 CWF19L2 DOT1L PPP2R5D MEF2D KCNC4 KCNK13 PUS7 EIF2S2 CCDC88B PNO1 GOT2 SFTPA2 SEMA3C MON1B PCSK7 LETM2 BRD9 PRDX4 CDKN2AIP MGC27382 ELP6
DOK3 ABCA10 RORC PARD3B FGFBP3 MIR4729 ADGRB2 MXD3 BRWD1-AS1 CA14 NDOR1 MIR1973 MOSMO SMIM29 AMIGO2 CRIPAK GABPB2 ASF1B PELO C8orf44-SGK3 ATP1B3 RHOG SEC24B-AS1 HDHD5-AS1 GATAD2A
CNOT8 H2AC16 PVT1 CYBB MKLN1 ARMH3 RIN3 RAE1 LRRN2 PTPRU PSMB2 MAEA PFKFB1 ETV4 LOC100287042 COX5B SAT2 PDIA4 BCL9L RNU11 NKAP ARHGAP10 ADAMTSL5 ITPRIPL1 MICAL2
LITAF DCAF13 PHF12 NUP37 SESN1 LASP1 CTSC PMEPA1 PFKFB2 PAQR6 DDIAS PEBP1 PRKRIP1 NSL1 CAPN10 GLI3 FUNDC1 LOC642361 CUL5 S1PR1 KLC4 DYNC1I2 TENT4A HSD17B7 ACTL10
PALM ABLIM3 GOLGA5 FAT1 HTATSF1 MIR3928 FBN2 PCSK1 FAM193B IFT172 GIMAP5 ERVV-1 PDCL3 OTUD7B MFHAS1 FAM50A EEF1DP3 MTRES1 ELANE GHDC ARHGAP1 FKBP10 BCOR AOC2 CCDC85C
CUEDC2 HOXC13 HEATR5A GBA1LP CORO7 CBY3 CP SIDT2 IL4I1 IRF2BP2 ARHGAP21 ASF1A HNRNPA2B1 ADGRA2 RBBP4 NSMCE3 CFAP74 OPA3 MID2 AVEN DNAJB14 MAGOH COA1 KDM4D CRKL
FAM110C ABHD11 MRTFB HEATR5B SCAF4 ATP9B POC5 SPRING1 CYP4F2 BACE1 RNF32 PLEKHB1 PKIG MIR4520-1 CKAP2 ANKEF1 MYB H1-10-AS1 PTPRS FHAD1 PTPN6 MIR26B DYRK3 PI4KA C1R
CCT6A PEA15 PUM2 NBEA AFF1 DHX38 SEZ6L LOC340357 LPIN2 JAK2 MNMIP1 FKBP1A-SDCBP2 RNF139 CDK11A PALS1 CD37 NDUFB1 LRRC8E IRF9 LINC00273 SCN9A NDUFA11 SIVA1 RTF2 NOP14
PJA2 FLVCR2 CAND1 INTS1 RGS19 MIR423 EIF3A LGALS17A GRK3 HSPA4 CDKN2D PCDHA5 CCDC57 FUNDC2 OSTM1 ANKRD20A2P SGK3 SLC11A2 ABCB9 AHCY MGARP EID1 HTR7P1 LOC644656 NUDT9
LOC100126784 KIAA1143 IPO7 BRPF3 CADPS2 SCFD2 PLAAT3 HNRNPA0 OGA LINC00470 NXPH4 LCE1A RND1 ATF2 ANKRD13C LMTK3 CDC14A MOGS PLPP5 NAA16 GABRQ MIR623 CENPS ATMIN DHRS2
APOA5 REEP2 IFIT2 DDAH2 NOCT ANKRD20A3P POMT2 NOXO1 RPLP2 FHIP2B PDGFRA HACD4 BAIAP3 TLCD3A SCML2 CASTOR1 DPY19L3 KRCC1 ADGRB3 RPL21P44 LYPD5 ITIH4 C10orf71 SFN ARHGAP26
MARCHF5 MAOB RFPL1S PHLDA2 SELPLG GLTPD2 PRUNE1 SCARNA2 RNF186 OTUD4 LOC284023 APOL2 ARNT NCAPG2 BPNT2 EMX1 RRAGC LOC100133286 LOC339807 NDUFA13 EXPH5 PNMT PDK1 CIZ1 EML6
CT83 EID2 PIGL DLST EFTUD2 LOC647323 DNAAF19 KBTBD2 LINC00239 LATS2 GABRA3 ELL3 SERPIND1 DNAI2 SMIM45 MIR4453 MIR33B MINDY1 RPS6KA1 HS1BP3 NAALADL2 PGK2 MIR4435-2 RHOBTB2 CARF
FERRY3 RANBP9 DOCK9 EXOC3-AS1 PHYHIPL HDLBP OSBPL9 SEPTIN7 ERCC6L2-AS1 RBM8A AFTPH SGO1 DBNDD2 LOC100190940 MIR4462 MCAT RPS10-NUDT3 CXorf58 MRPL16 PRPF8 CFAP90 AKT1S1 CALHM5 FIGNL1 MYADM
AMT HEY1 KRT18 CNKSR1 CPD PHETA1 RPL19P12 MOB3B NID1 EOMES AKR7A2 NR1D2 PLCB1 CD14 DKKL1 PSMD6 BMAL2 POLR3B MSH6 RAPGEF3 MPP1 NDUFC2-KCTD14 KCNJ2 BTBD6 DDX39A
MPV17L RILP CRK PLOD2 FBXO5 PLCH1 CSTF1 CCDC7 DET1 PDE3B KRTAP10-6 PIK3CA GFM2 CCDC138 MIR647 CCNG2 ITGB1BP1 ARL5B MAVS LYPLA1 HNRNPA3 NOL10 CARD9 SEC62 RHOBTB3
FTL NUAK2 PHPT1 PLCL1 LRSAM1 FBXO33 CENPU MAGED2 NRDE2 SPACA9 C18orf63 BICRA DGCR6L FGGY SGSH C21orf58 ASPM ERCC5 LYRM1 DNASE1L3 H1-10 EXTL3 POLA2 BORA MIR1469
PDLIM7 C17orf75 NR2C2 NUDCD2 KRT7 DACH1 CSRNP2 ATAD3B MGAT5B RWDD2B OCIAD1 COPS2 SLC9A3-OT1 MIB1 CUL2 IFI6 ANKS6 SLC12A9 ATR LINC00474 CNTN4 MIR626 PLAA OBP2A GREB1L
GALNT5 IL15RA REPIN1 MIR1252 HMGA1 SASS6 AQR MGAT4A C10orf95 MPRIP RCHY1 AIRIM TRIR NRIP3 FKBP2 RSBN1 EDEM3 BCL6B MRPL39 FMNL2 POU4F3 MIS12 MAP3K12 EPS8L3 OBSL1
C1orf52 GLTP POMK FBXO8 ENTPD5 HLA-E APOC4-APOC2 ASB9 NFIB RPSA PIP5KL1 LOC440700 APBA2 NPY6RP CORO1B S1PR2 NSUN3 BAIAP2L2 MIR4523 RAPGEF2 BIRC2 PSMB10 SART3 OLA1 C2CD4D
CYCS KYAT1 DRC8 CD200R1 BTBD9 CLASRP LACTB IGF2BP2 RNF212 MYC HES7 AICDA LINC00652 PARD6B GNL3 MTR ARL3 CIRBP-AS1 PPP2R1B LRRK2 RFX5 RPS13 CHCHD7 PCNP SGSM3
CXCL2 PRR23C ECPAS LOC100288842 SAP30 BLZF1 NDUFA7 SERPINA5 ALDH3A1 IMMT IFT140 OTUB2 ERICH5 DYNC2H1 CENPH KREMEN2 MBOAT7 ARB2BP CDCA7 MLYCD INHBE CPNE9 KLF10 COMTD1 FAM89B
IFITM3 LMCD1 PCDHGA9 ACTR8 NARS1 F11 SH3TC2 PDE4DIP MAD2L1BP H3C1 JRKL MAD2L2 C18ORF21 NUP54 ALLC PPWD1 ABHD18 GCDH LCMT1 FAM120AOS CFAP184 ANKRD9 PSME1 MID1IP1 JAM2
LOC100130950 DNAJB12 RPL27A FGFR4 LOC100507462 NMRAL2P OTP RPS6KL1 H6PD MFN2 CAMLG ZBED11 RNMT AGGF1 SERTAD3 MAB21L4 CGB8 CCDC93 FOXD1 FZD6 LTB4R RFX1 FZD2 ARHGAP44 FLYWCH2
PLA2G4C ACTMAP PHLPP1 MT1F RHOT1 ALG1 MIR3688-1 GK5 IPO13 CAGE1 NANS MAT2B RHAG ALDH3B1 MCF2L C12orf43 ANO6 FYB2 GID4 IFT43 NUTF2 DHRS3 PPP1R9A GRK5 PLEKHA2
RNF31 EFR3A ATP2C1 RNF8 PPM1K PMPCB RBM43 PAN3-AS1 GNG3 RBM26-AS1 CCNJ HDHD3 IFTAP KRABD4 CIDECP1 HAUS4 ARHGEF39 CALML5 NICN1 OS9 CENPQ MARK2P9 MIR7-3 FXR1 MRPL53
LMTK2 POP4 ARK2C LOC100507557 FDXACB1 FBXL13 MIRLET7BHG AKAP10 QPRT S100A16 KIF11 HDAC6 RAD51 CRYM CRTC3 PPCS CD8A EIF5B MID1 PRC1 NPHP3 CCDC47 CCZ1B ODAD1 REEP4
PNPLA6 HS3ST1 CDH13 H2AJ PSMD4 PRSS12 CDKL3 AATF DDX1 ANKRD13A PIBF1 MPG HGD PPM1L NECAB3 PDLIM5 MIR4785 PSMB4 H2AZ2 LTAP1 NOP58 MIR3178 KRTAP5-5 LPCAT3 ATP6V0CP3
NIN PMS2P1 SEPTIN10 KLHDC1 KCNH4 LRRC61 ARIH1 CCDC112 ADM RADIL PML KATNBL1 JADE2 GPR39 PPA2 HADHB PPARA CYRIA RNF149 ARL1 NINL HSPE1 CATSPERE BRF1 CAMK2N2
RNF43 ANO3 DHRSX MTMR9LP ETV1 GPR87 TMEM267 PRXL2B CLSTN1 C19orf47 KRR1 SGMS2 RHOQ MORF4L1 C3orf80 MRPL44 KDM3A ALYREF MRPL33 F2 CPED1 ELAVL1 NAAA FXYD5 CCNJL
MIR611 MAFG AGL INO80 PHGR1 SERPINC1 CHORDC1 BMI1 LRRC20 JMJD7 MXD4 CCL15 AP4E1 SLC14A1 FKBP9 SEPTIN11 ATP5PF SECISBP2L PEG3 AGTPBP1 NXT2 CLTCL1 LPIN1 SH3PXD2B BSN-DT
PGBD4 FAM199X LOC100130451 FAM43B KCNF1 KLHDC4 BFAR ARHGEF3 DISP2 GNAT1 DGAT1 MCM3 ATAD2B ARL4A CHTF18 HNRNPLL CALU METAP1D S100A12 MCM3AP-AS1 SERINC3 LPIN3 DTX4 ANKRD26 EIF5
OR13G1 SAA3P LARP4 SEC61B LOC440600 GNAZ LOC100130417 ATP5F1A ARMH1 MYNN SDR16C5 OR2T1 CFAP43 HMSD RP9 DGCR6 A4GALT CACYBP NDUFS3 PCSK5 CISH CDK9 CDC25C NEURL2 GLCE
ARHGAP5-AS1 CD82 KLHL35 SCNN1G AFAP1L1 CYP8B1 ADAMTSL4 ABL2 PPA1 SEC22C H2AX FOXK2 NDC80 PAQR3 MPV17L2 CS RAB43 MRPL45P2 GADD45G GPR35 KCTD2 GABPA HOXA13 OPA1 COPG2
AK7 INPP5A HINT2 MIR100 CRACR2B COX15 LINC00596 MIR3185 EBF4 E2F2 ATP5MF-PTCD1 PBLD AP1G2 PIGA MOSPD3 LRRC42 CRLS1 OXCT1 CCNP CENPK GJB1 GHRL COBL RASAL3 ADAM17
MIRLET7C OXNAD1 FAR1 PDXDC1 DPEP2 SEMA7A WDCP LCMT2 REPS1 LBX2 PTPRF RPS15A CTPS1 NSUN7 FGD6 NIPAL4 ARID3B PARP9 LOC100131635 LOC644961 NAA10 GLI4 CWC25 SCG2 INSYN2B
LIN7A APOOL KLKP1 LOC100129518 CFH BRD3 MGRN1 ACTA2 FPGS RTN2 CTNNBL1 HAGHL OGN EXOSC8 PHB2 NUDT3 F2RL3 C22orf23 CENPN GALC EPN1 IFT74 RAB42 NUP160 DERL1
VPS26C MIR4687 BATF3 NEDD4L PRKCB ERV3-1 MCTS1 KCNJ10 ASPA EGR1 CCSAP BRI3 RNF4 HNF1A BRME1 IVNS1ABP DNPH1 CCT6B DPP3 PNMA5 PLK1 GIMAP6 LEKR1 C3orf38 NCOA3
RINL NCAPH2 PCED1A ARHGAP30 ARGLU1 POLL HOXB13 INPP5F PARVA KIF21B CPA4 MED9 LINC01600 PLIN2 CDCA5 ATF7IP2 GORASP1 NIPAL1 DDIT3 ISY1 KCNK15 CYP46A1 PLEKHF1 CENPF CDK12
ACO1 EVA1B CGAS CENPP COLCA1 AMPD3 BCKDHA MIR17HG POU4F1 LENG1 FAM20C NXPE3 RAB24 COG6 C1QBP ACOT1 RNF187 CNPY4 SNHG29 F8 NUP93 FAM3A KRT23 MRFAP1L1 RPL36
ITGB8 MED12L OCIAD2 PHF6 FSTL4 PSME3IP1 IER2 ATAD5 SAP18 BMF SERPINF1 BCR FADS3 ANAPC15 MIR4469 PMF1-BGLAP SAT1 CDK14 RFC2 RHNO1 LACTB2 FBXO27 POLR3E CIAPIN1 GCNT3
MIPEP CASP2 MIA3 CREBBP OLFM1 MIR141 MGMT PRIM2 ADORA2A LOC285074 SCAMP5 ALKBH7 GABRB1 SIRT6 EFNB1 CACNA1S BAG2 NR1D1 ARPC5L SALL1 PIEZO2 HIVEP3 PEX11B NR1H4 LOC727710
IL33 FAM221A MTX2 LINC02875 RMND1 MRAS ADGRL4 PHYHIP ANKS1A LINC00112 AP3M2 PDZD11 RAC1 SENP2 ATP2B4 PYCR3 NFKB2 FAS-AS1 NOP56 PARP3 LGALS3 H2BC15 PLLP VPS35L NPBWR1
CCDC22 MRPS6 DPY19L1 OASL CHD7 PAQR8 EIF3F BPTF C14orf119 KDELR2 JSRP1 PTEN SETX ANKRD20A4P MYBPC1 ELF4 ATP6V0A1 MIR376A2 AMBP CALCOCO2 MKRN2 METTL16 MAPK14 CFAP52 LIPI
RPL35A PDCD6IP DIAPH2 KCTD3 CNOT4 COPG1 CADM1 MMS19 GLIPR1L2 KLK8 RUSF1 GABPB1 MCFD2 GPATCH2 CNN3 MIR26A1 MTMR10 RBPMS FNBP1 DYRK2 PIK3R1 PCDH12 RNF213 CCDC92 CTSF
PLD3 HNF1A-AS1 SCYL2 LDLRAP1 RAET1K GLIS3 CD63 COASY ANKRD13D IRAK3 MIR25 ALKBH8 ANKHD1-EIF4EBP3 GATD1 OSBP CCNB1 RARA MRPL12 LOC100131347 LRRC56 MDK KNSTRN YJU2B ABCC10 ING1
IKZF3 LILRB1 ENDOD1 EXT2 RFNG MRPS25 CIMIP6 ANKRD2 BASP1 B3GNT6 RERE FAM162A PPP1R27 EPHX1 CREB3L2 DNAJB6 LPAR1 MSANTD2 CBR4 DNTTIP1 PEF1 DNAAF11 MIS18BP1 MTIF2 LYPLA2
PAQR5 DEPTOR RUNX3 EAPP PIGC APOLD1 CCDC116 DYNC1H1 NDUFB2 ARL15 CLTC CAMTA2 GINS2 PODNL1 GSE1 H1-2 COL9A2 KRTAP23-1 LOC100128164 PYGB NKX3-1 GPD1L MAN1A2 CDH5 NLRP1
NSMCE4A HCG11 MRPL20 L2HGDH NDUFAF1 POFUT4 GLI1 CWC15 GATA1 S100A9 NENF SCAMP4 DNAJC27 CIAO3 LSM14B MED13 IRS1 DSE MIR550B1 ARRB2 LEMD2 CCDC15 ALKBH4 MAP3K8 PGCKA1
GGT5 KLHDC10 MIF4GD LOC728752 ERICH6 BCKDK KCNH2 HSF2BP CCNDBP1 ATG4D LRCH4 PELI1 GPHN COMMD9 HLF PTPN12 NPFF GADD45GIP1 RNF26 LAYN HROB NEUROG1 RHOT2 PPFIBP1 POLR2J4
CENPE CMC1 RPL22 KLF2 APLF INSL6 EGR4 TLNRD1 KEAP1 NBEAL1 ETV3 C21orf91-OT1 GPALPP1 LOC100288181 IL13RA1 INTS8 AGO3 FRS2 GLCCI1 ERCC4 CSTF2T RTEL1 KATNAL2 UTP4 PEX14
RUFY1 MRPS23 MPST ACSL3 INTS10 ADAM22 LOC286367 CCDC126 MOAP1 GLRX5 MIR106B PTPRN PCDHB14 FPGT-TNNI3K SKA2 RAET1E ATRAID PSCA NUDT8 DUSP16 MED18 RNF10 PLXNC1 ABHD14A-ACY1 ARSD
PAK2 RAD9A ABCA17P ABCA8 PFN4 NPM2 LRRC27 MBNL2 MTFMT CABIN1 CETN2 PLEKHG4 CKLF-CMTM1 SCGB1C1 MIMS2 SERINC4 SH2D3C PLOD1 CHN2 PKIA KNOP1 LOC100506085 CAAP1 MIR4276 HIRIP3
PARP15 SAMD8 DCAKD CPNE5 M6PR CHP1 GNPDA1 MAST3 MELK ILK BMP2 ACAD8 PCSK1N BLVRA NUAK1 RNF167 CRIM1 EP400 GADD45A GOLGA1 LRRC3C S100A14 LOC644838 SEC24A MIR632
ACTR3 ISM1 CIPC NFATC4 ADIPOR2 ENTPD7 C2orf42 OTUD3 SIRT2 CNTLN MKI67 HNRNPUL2 H3-3A RAET1L MAPKAPK5-AS1 CACNB3 H3P6 RTCB GOSR2 RREB1 DHDH CCDC18 KIF6 AGMO CYSRT1
MORC4 FAM177B RGS10 BBX CCDC180 EFCAB11 IQCE BATF2 NR3C2 PRRG4 MVB12A MIR3141 EIF3K SH3GLB1 CARD19 BZW2 CLSTN2 ADIPOR1 LINC00242 BEST4 RAB3B FAM86C2P ALPK1 HES6 MAPKAPK5
NMNAT3 KAT6A HSPBAP1 SAXO6 PTPN13 ARPP19 HCG18 CDC23 EML5 ANGPTL4 H4C5 MGLL MIR3189 KHK DCTPP1 POLQ MKNK2 MRTFA DRC12 CREB3L3 DARS1 EPG5 IGHMBP2 ESR1 MINDY2
CCDC68 MTMR11 NPC2 MIR3610 RBM38 CCN1 CCR10 PNRC1 ARFIP2 LRRC40 CD320 GYG1 NR3C1 SELENOP QSER1 ARHGEF2 LINC03042 SH3RF2 PTOV1 OR2F2 MIR4257 KLRC1 HOXD12 NLE1 RNF182
RBMS3 CNPY2 RAP2A PTGDR2 MIR4797 ARID2 NAIF1 GPX8 MIR759 PROSER3 NAE1 PLD2 KPNB1 MYO1G ARHGAP29 C8orf58 RNU5F-1 LOC653712 LRATD2 CLU PARS2 DDX11L2 FIRRM KCTD13 PLPP3
ABCA1 FZD8 CD300LB PIP4K2A FANCL RCL1 PTK2 PRKY POLR2D BUB1 EPS15L1 MEMO1 AP2B1 PHLDB2 HIBCH SCN4A CPN2 ITFG2 PPP1R14B STMP1 ARHGAP12 CA5A SEPSECS CTSL GFOD1
DMPK BRIP1 FIS1 COPRS MIR4515 RSRC1 MIR4706 SCMH1 HOXB7 C2CD3 PRDX5 CD58 SCML4 GPC2 NXN LOC729506 NRP2 CCDC117 MIR194-2 DEFB1 PRKX SERTAD1 ANAPC2 RIPK2 SRARP
MORN2 BSCL2 FBXW9 SHOC2 LINC00475 NFE2L3 MIR3190 PLAAT4 TOP6BL ARFGAP1 DNAJC25-GNG10 H4C11 ASCC1 HSD11B1L WASHC2A SLC10A4 GCA ADO CYP39A1 PLEKHA8 DENND3 MIR1238 MRPS28 SCYL3 GLB1
NDUFS5 LINC01630 CBX2 HELLS APOC1P1 PIGW PIR LCN8 NFKBIA CETN3 WHRN PIP5K1B NEURL1 HPS1 GPR148 NAGPA MBP SEC61A1 MIR3661 ATXN1 C6orf132 ETS2 MIR3654 MYH16 CFAP157
SHISAL2B PDIA5 DHX34 CCR1 CCDC146 HS3ST3B1 CALCB ATXN3 LCN15 PLSCR2 MAP1B GRWD1 FRS3 CASP10 OR9G9 MEGF8 MAGI2 SCPEP1 PRG3 SIRT5 RHOA HSPA4L FKBP5 SBF2 APOA1
FAM86HP PPP1R2 JUNB MUC1 RCAN3 PRR18 CASZ1 LEF1 P2RY2 KDM1A PES1 ALG11 SBF1 IFI16 NCOA2 LOC100268168 COG3 GNG12 RETSAT CCDC88A NEU3 LOC100507250 CLIC4 CAND2 DNAJC9
EFL1 CZIB CD99L2 MPHOSPH8 HDAC11 IP6K3 NUP85 GBE1 CD300LG FEZ2 TASOR ADH5 KCTD20 TENT5A GPSM2 ELK1 KIAA1328 TEDC1 PPIL4 CLUH GRAMD1A DOLPP1 EGFL7 POLD1 FAF1
POU2F3 CPSF1 CAMKK1 JPT2 PIGF KDM7A HEATR6 EIF2B2 GPR146 DHX37 MAFA PCMTD2 CACUL1 H2AC8 EVPLL CSPP1 MICOS10-NBL1 ELOVL6 CEP250 RANBP1 NR2F2 GGA3 REM2 CEBPD IRAK2
MLNR PPP6R1 AKAP11 BCL2L2-PABPN1 CDAN1 MRPL45 HYOU1 EIF3E ELMO1 HUWE1 FBXO42 ESCO2 WASHC5 LOC100131496 ADAMTS16 PUF60 ANP32B FBXL20 E2F5 MIR615 ANKRD40CL MIR550A1 FURIN PIP5K1A RPL17-C18orf32
BTD LRRFIP2 FBXO38 NIPSNAP1 CABLES1 FDX1 MAPRE3 AZGP1 PELI2 CDHR4 CPSF7 PRRX1 LIAS ANKHD1 PSPC1 AVL9 ARL8B CHGB PIGM GNPTG RIMKLA MST1P2 CTRB1 GRK4 CD28
RSPH1 HAS2 LOC100507501 RPS26P11 BHLHE22 DLX4 ABHD2 BMP6 CDKN3 PDGFRL MIR4674 IQGAP1 EXOC5 SGSM1 NADSYN1 GRIK4 MRPL27 PXDC1 MIR19B1 ITGB4 ADARB1 FNBP1L MS4A3 IRF2 GTF2A2
NFE2L2 GPR180 CCDC24 SEZ6 NKD1 LDB1 SLC16A14 RPF2 PAIP2 EGFR PPBPP2 GK ARPC1B ADPGK DHX36 ZNF22-AS1 JAGN1 RPA2 LDOC1 MZB1 NDST3 RBM34 ERICH1 MX1 RIPK4
MIR34C AGAP11 DUT DNAJC12 GBX2 C8orf76 PSMA3 PABPC4 CLTA EIF4E2 PDCD4 IFIT1 CFAP77 GPS2 ALDH16A1 PHLDB1 ECHDC2 OCSTAMP IDH3B C9orf40 RABEPK CEACAM1 CDK2 DNM1 PEX10
BCL7A FNDC3B CLEC2B HOTTIP KYAT3 ERGIC2 EYA4 NGRN CDK18 PRND APOL6 PITX3 RHBDL2 PLEKHG3 CAMSAP3 PYCARD CLDN22 SNHG32 LOC391322 EPB41L2 DLEU1 CCDC59 PPM1J MYT1L CDCA3
SCIMP RPRD1B NRBF2 SGPP2 ELMOD3 MASTL LOC257396 DPH6 MIR654 DFFB OTOP2 MEIS2 EXOSC9 MPND COL18A1 MED28 MTHFD2L PICK1 IDE C11ORF48 DENND5B GSX2 HNRNPAB ECI2 MIR212
PRKAG2 LINC00324 CYB561 G6PC1 BLOC1S4 GPATCH3 LARP7 ABHD17A ALDH4A1 ACLY RAB4B CDPF1 LSM3 RPL10A MIR4273 HACD2 NUDT2 HDAC8 DYSF PPY RTN4 ISCU GSTM3 RNF14 CADM4
FICD GNAL TENT5C GPS1 LDHAL6A SHC4 BNC1 KDF1 FAU CHCHD2 PRSS48 DDN MAOA BAZ1B MYL12A CASTOR3P DEFB132 BTC KIAA0319 PMS2P3 ARFIP1 ALAS1 PMM1 MCTP1 CAMK1G
PRKAR1B ADAMTSL2 CYP26A1 MITD1 BBS5 SERPINI1 CA8 FZR1 ETFA LUZP6 PPL C1QL1 LOC100289230 RNU6ATAC C9orf43 FMNL3 NSG2 SARM1 PLEKHB2 SF1 PIAS1 FAM13A DNAJC11 SH2D2A CLPTM1L
NDUFB9 CD52 LINC02897 HSPB6 CCN3 PPP1R21 KRAS ARPC5 POLR2I CALR3 RINT1 CYP24A1 CCDC87 MTF1 GRIN2A PAGR1 RC3H2 DHX29 PCOTH LOC100506746 PCMTD1 ARMC12 BUD13 ARL4D GGCT
SCFD1 GCKR GSTO1 EMSY CYBRD1 HOOK3 ATP6V0A2 DIABLO PSME4 PSMD1 RSKR IFRD2 MTPAP RPL5 METTL6 OTOF ARL2-SNX15 COBLL1 PORCN PIWIL2 ROCK2 LGALS8-AS1 TENT2 SPEN-AS1 HSD17B10
DNAL1 GPHRB ABCC1 PTP4A2 KLHL18 ACTRT3 LPXN ECHDC3 ADAR CSMD3 ANXA2R PANK4 DNMT1 ARMC6 ATP2A1 PEX19 FRAT1 RBAK ATG14 DENND1B INAVA ECM1 GINS4 CDH2 PITRM1
CLN6 NECAP1 MRPL40 DEF6 SALL4 SEMA6A KIF16B GAS5 KLHL5 ERLIN2 FOXS1 FOXH1 CASP5 AMD1 ESYT2 RCAN1 NR1H2 MAP7 RPP38-DT HES5 RNF125 KAT5 KMT5A FKBP1A OAZ3
MAGEA12 ELF3 AP3S1 GCN1 PRR12 EVA1A RTKN MIR3621 PMEL PCED1B NPM3 H2BC3 RIMS2 RAPGEF1 ABITRAM PLAT CKAP4 LOC728392 CSKMT RNF40 MAFK CFAP221 ETV6 PRR20B CD69
LBR ADGRE2 MARCHF7 MRPL11 GFOD2 ATXN7L2 LIN9 BTG1 LRRC34 TMT1A FOXO3 ACVR1 GMPR RPL23A DAO KCNQ1OT1 C6orf52 RHCG CRAMP1 NOD2 HIC1 NOP2 PARP1 DMRT2 POLA1
EPOR FAM117B GMCL1 FAM76A ANKH JPT1 GNPNAT1 DKK1 KREMEN1 NIPAL2 CRY2 INTS13 DHRS4-AS1 ALG8 MOB1A FAM3C CD9 PHRF1 CCBE1 GMIP CACNB1 JPH2 OR4S1 CDC42EP4 MIR4695
NDUFS2 TAMALIN CBR1 HEXB PLIN4 ITGA5 DAW1 KIF1C SET GZMK AK1 JMJD1C FAM91A1 HMBS HEPH MIDN PLCD1 ENDOV ABCC2 LONP2 HOTAIR FBXW4P1 BET1L CPSF2 ADAM12
CDK5RAP2 MDP1 PLA2G12A RARG MACROH2A1 MED30 BBC3 PER1 CMTM4 HOGA1 CEP55 B4GALT6 CCNI2 BMP2K RPS11 HIGD2B GOT1 MMAB PNRC2 IL6R FEM1B MAPKAPK2 MYO1B MIR1281 SAP30BP
OLFML3 INO80E OPRPN MYD88 FIP1L1 NEU1 R3HCC1L RBM10 MRPS30 LYST FAM234B ACKR3 IFRD1 RRAGA GGPS1 OMA1 LOC652276 COQ3 ACTR5 FOXL2NB MIR2277 MRGPRG-AS1 RHBDF1 FGFR2 ESYT3
COL7A1 PRPF6 AKAP3 RASSF7 MIOX LOC642236 ARHGAP11A PEX11A NAT9 PLCXD1 NAA60 LINC02908 MTMR2 LOC344967 CCDC28B RPS3 GULP1 CIP2A MTCH2 PGAP3 RNF19B RUNDC1 FASTK ATP11A RPF1
RAB27A EXOSC5 OR2F1 KIF26B SCN2B DDX24 MAG APMAP BUD31 BLNK JAK3 NEIL3 HOXA11 CCDC40 MIR764 IRAG2 HSD17B11 ATP2C2 CSRNP3 NPAS2 CLCN6 LOC113230 PIGH DOK4 PFKFB3
KIF5B MNT DNAH9 RBM5 CCDC102B PTGES2 CIMAP1B RBFOX2 LOC284009 VMA22 DCTN3 PCDHGB7 LRRC14 CTNNB1 RDH5 SCNN1D HIPK1 PGK1 SAYSD1 GAMT HPRT1 C2orf76 LOC100289361 CTSH H2AC6
FEM1A CHRNA7 GALNT10 GNL2 PPP1R15B PPIL3 EZH1 F2RL1 CCND1 MARVELD1 GRHL2 MIR4323 ITGA4 CCDC80 LTC4S COCH BTBD17 DKFZP434A062 IFT25 POLR1C FERMT1 SDCBP2 NUSAP1 RSPH6A PRP4K
FABP6 MSX1 SEMA3G DNTTIP2 RTKN2 DDA1 CNST HECTD2 RASGRP1 SEC24C QSOX2 FCHO1 C17orf100 MIR3651 RHOD KGD4 DNAJC5 AP4B1 PLBD2 ELAC1 LOC374443 GET3 ARPC4 RIMKLB HSPA2
BAIAP2 CDT1 OR2T8 EIF3M FLJ44511 ETV5 LIMK2 FOXD2 MS4A1 RFX3 PEX7 MIR600 ARMC8 NTN4 MIR4519 MAGEB2 LRGUK QTRT2 LOC646214 RBIS RPL29 KCTD12 MOB4 NEUROG2 DDX10
MYEF2 TCIM EPGN CHIC1 FBLN1 CC2D1A PPP1R3C LRIG2 MIR4710 METTL14 PACS1 LZTS2 CAPN15 ANAPC4 RTTN KBTBD4 OSBPL11 MIR3202-1 H3C12 SIKE1 B9D1 GAS1 RAB2B MMD FAM20B
COX19 CIRBP DQX1 SMIM26 ARHGAP25 PDE12 PARP14 CNPPD1 FBXO3 SAMD10 ACTG1 LMBR1 RHBDF2 PFAS PRELID1 CSRP1 ERBB3 SACK1G LCK GMPR2 GTF2H3 CCSER2 NUP205 RNF185 IDNK

Link: http://www.ncbi.nlm.nih.gov/gene/5993
